HP_LATTICE_RETINAL_DEGENERATION
Homo sapiens, MSigDB 2026.2.Hs, Human Phenotype Ontology

Lattice retinal degeneration. A pattern of white lines and dots in the far periphery of the retina. [PMID:37605766]

Exact source: HP:0007992

Members (6):
COL9A2 COL2A1 LOXL3 P3H2 COL9A3 COL9A1
